# head and neck cancer

Organism: Homo sapiens
Source: Rat Genome Database disease ontology annotations
Further genes annotated only to more specific terms: 1986
Evidence codes: HEP high-throughput expression pattern; IAGP association of genotype and phenotype; IDA direct assay; IEP expression pattern

An organ system cancer that arises in the head or neck region. This region includes the nasal cavity, sinuses, lips, mouth, salivary glands, throat, or larynx.

Genes annotated directly (7):
- CYP1A1 (cytochrome P450 family 1 subfamily A member 1): IAGP PMID:16721740; IDA PMID:20846153
- CCNG2 (cyclin G2): IEP PMID:27982046
- CXCL8 (C-X-C motif chemokine ligand 8): exacerbates, HEP PMID:31452775
- GSTM1 (glutathione S-transferase mu 1): IAGP PMID:16721740; IAGP PMID:21133595; IDA PMID:20846153
- KDM4C (lysine demethylase 4C): susceptibility, IAGP PMID:19339270
- CCNG1 (cyclin G1): IEP PMID:27982046
- GSTT1 (glutathione S-transferase theta 1): IAGP PMID:21133595

Identifier: DOID:11934
Synonyms: cancer of head and neck; head/neck neoplasm; head and neck malignant neoplasia; head and neck neoplasm; head and neck tumours; tumor of head and neck
Parent terms: is a organ system cancer; is a Head and Neck Neoplasms
Child terms with annotated genes: head and neck carcinoma (1988)
